GO term: DRM complex
Species: Dictyostelium discoideum
Database: Gene Ontology annotations
Description: A transcriptional repressor complex that contains the lin-9, lin-35, lin-37, lin-52, lin-53, lin-5is involved in 4-, dpl-1 and efl-1 proteins, and is involved in cell fate specification.
Identifier: GO:0070176
Synonyms: DP/Rb/MuvB
Parent terms: is a RNA polymerase II transcription repressor complex
Aspect: cellular component
Evidence codes: IEA electronic annotation

Genes annotated directly (1):
- DDB_G0274333 (hypothetical protein): part of, IEA
